MAPK cascade
Homo sapiens, Harmonizome dataset WikiPathways Pathways 2024

An intracellular protein kinase cascade containing at least a MAPK, a MAPKK and a MAP3K. The cascade can also contain two additional tiers: the upstream MAP4K and the downstream MAP Kinase-activated kinase (MAPKAPK). The kinases in each tier phosphorylate and activate the kinases in the downstream tier to transmit a signal within a cell. (Gene Ontology, GO_0000165)

Link: https://www.wikipathways.org/pathways/WP422.html
Set type: pathway
Association: protein-pathway associations from curated pathways
Measurement: association by literature curation

Genes (33):
- MAP2K4 (mitogen-activated protein kinase kinase 4)
- RASA3 (RAS p21 protein activator 3)
- MAPK12 (mitogen-activated protein kinase 12)
- MBP (myelin basic protein)
- SOS1 (SOS Ras/Rac guanine nucleotide exchange factor 1)
- KRAS (KRas proto-oncogene, GTPase)
- PLCB3 (phospholipase C beta 3)
- MAP2K2 (mitogen-activated protein kinase kinase 2)
- MAP3K2 (mitogen-activated protein kinase kinase kinase 2)
- SOS2 (SOS Ras/Rho guanine nucleotide exchange factor 2)
- SIPA1 (signal-induced proliferation-associated 1)
- MAP3K1 (mitogen-activated protein kinase kinase kinase 1)
- RRAS (RAS related)
- MAPK3 (mitogen-activated protein kinase 3)
- HRAS (HRas proto-oncogene, GTPase)
- LAMTOR3 (late endosomal/lysosomal adaptor, MAPK and MTOR activator 3)
- MAP2 (microtubule associated protein 2)
- MAPK1 (mitogen-activated protein kinase 1)
- MAPK10 (mitogen-activated protein kinase 10)
- MAPK14 (mitogen-activated protein kinase 14)
- NRAS (NRAS proto-oncogene, GTPase)
- MAP3K12 (mitogen-activated protein kinase kinase kinase 12)
- MAP2K3 (mitogen-activated protein kinase kinase 3)
- MAP3K3 (mitogen-activated protein kinase kinase kinase 3)
- ARAF (A-Raf proto-oncogene, serine/threonine kinase)
- BRAF (B-Raf proto-oncogene, serine/threonine kinase)
- MAP2K6 (mitogen-activated protein kinase kinase 6)
- ELK1 (ETS transcription factor ELK1)
- MAP2K1 (mitogen-activated protein kinase kinase 1)
- RAF1 (Raf-1 proto-oncogene, serine/threonine kinase)
- JUN (Jun proto-oncogene, AP-1 transcription factor subunit)
- MAP2K7 (mitogen-activated protein kinase kinase 7)
- GRB2 (growth factor receptor bound protein 2)
